# chemical compound accumulation: increased (nicotinic acid)

Organism: Saccharomyces cerevisiae S288C
Source: Saccharomyces Genome Database phenotype annotations

Genes whose perturbation gives this phenotype (1):
- LDH1 (triacylglycerol lipase): null, classical genetics, levulinic acid (100mM), 1.23-fold upregulation of the NAD+ intermediate nicotinic acid in the null mutant relative to wt aft PMID:40569450

Parent terms: is a chemical compound accumulation: increased
